polymyositis
Xenopus tropicalis, Alliance of Genome Resources disease annotations

A myositis that is characterized by muscle weakness affecting both sides of your body.

Identifier: DOID:0080745
Synonyms: idiopathic polymyositis; Multiple Myositis; Myositides, Multiple; polymyositides; polymyositis ossificans
Parent terms: is a autoimmune disease of musculoskeletal system; is a primary immunodeficiency disease; is a myositis
Child terms with annotated genes: dermatomyositis (43)
Evidence codes: IEA electronic annotation

Associated genes (12):
- ccr2 (chemokine (C-C motif) receptor 2): marker via orthology, IEA based on CCR2 (Hsa)
- eln1 (tropoelastin 1): implicated via orthology, IEA based on ELN (Hsa)
- hgf (hepatocyte growth factor): marker via orthology, IEA based on HGF (Hsa)
- ifng (interferon gamma): marker via orthology, IEA based on IFNG (Hsa)
- il18 (interleukin 18 gene 1): marker via orthology, IEA based on IL18 (Hsa)
- LOC100496716 (interleukin-18): marker via orthology, IEA based on IL18 (Hsa)
- mmp9.2 (matrix metallopeptidase 9 gene 2): marker via orthology, IEA based on MMP9 (Hsa)
- pms1 (PMS1 homolog 1, mismatch repair system component): implicated via orthology, IEA based on PMS1 (Hsa)
- robo1 (roundabout guidance receptor 1): marker via orthology, IEA based on ROBO1 (Hsa)
- slit2 (slit guidance ligand 2): marker via orthology, IEA based on SLIT2 (Hsa)
- stat4 (signal transducer and activator of transcription 4): implicated via orthology, IEA based on STAT4 (Hsa)
- tnfrsf1a (TNF receptor superfamily member 1A): marker via orthology, IEA based on TNFRSF1A (Hsa)

Further genes annotated to more specific terms (33):
- vdr (vitamin D receptor)
- c3 (complement C3)
- LOC100497762 (complement C3)
- lta (lymphotoxin alpha)
- cd36 (CD36 molecule (CD36 blood group))
- mhc2-daa (major histocompatibility complex, class II, DA alpha)
- mhc1-uca (major histocompatibility complex, class 1, UC alpha chain)
- LOC100497914 (complement C3)
- LOC100492966 (A.superbus venom factor 1)
- mbl2 (mannose binding lectin 2)
- LOC108646250 (complement C3)
- fas (Fas cell surface death receptor)
- mhc1-uaa (major histocompatibility complex, class I, UA alpha chain)
- LOC100491968 (complement C3)
- cfb (complement factor B)
- LOC100497748 (thrombomodulin)
- LOC100492134 (complement C3)
- tlr2 (toll like receptor 2)
- LOC100488536 (hepatitis A virus cellular receptor 1 homolog)
- aars2 (alanyl-tRNA synthetase 2, mitochondrial)
- angptl2 (angiopoietin like 2)
- LOC100485927 (toll-like receptor 2 type-2)
- aars1 (alanyl-tRNA synthetase 1)
- otulin (OTU deubiquitinase with linear linkage specificity)
- cd36l (CD36 molecule (thrombospondin receptor)-like)
- thbd (thrombomodulin)
- gstm1 (glutathione S-transferase mu 1)
- cd40 (CD40 molecule, TNF receptor superfamily member 5)
- LOC101734099 (complement C3)
- LOC101732468 (hepatitis A virus cellular receptor 1 homolog)
- cd40lg (CD40 ligand (TNF superfamily, member 5, hyper-IgM syndrome))
- tlr9 (toll like receptor 9)
- tnf (tumor necrosis factor)
